Organism: Caenorhabditis elegans
Source: WormEnrichr library GO Biological Process AutoRIF Predicted zscore
Set type: genes predicted for the term from their co-expression with genes already linked to it

Genes (200):
aex-3, afd-1, agr-1, ajm-1, alg-1, apa-2, apb-1, apl-1, arrd-25, arrd-4, asd-2, atf-2, atf-6, atgp-1, attf-4, B0198.3, bam-2, bed-2, C02B10.3, C05A9.2, C06B8.7, C11E4.6, C16H3.3, C17H11.6, cbp-1,
cdh-9, ced-11, ceh-20, ceh-6, chd-3, chd-7, chts-1, clc-8, cnt-2, crb-1, cst-1, ctbp-1, daf-19, daf-3, ddr-1, ddr-2, dep-1, dex-1, dgn-1, din-1, dip-2, dlg-1, dpy-21, dpy-22, dpy-27,
dsh-1, dys-1, ebax-1, efn-2, egl-30, egl-44, egl-46, eri-12, F10G8.8, F11D5.1, F14B4.1, F20C5.6, F25F8.1, F26F12.3, F33G12.6, F38B6.6, F43B10.1, F46H5.4, F47G4.4, F52G3.1, F53B3.5, F54E4.3, F57A8.1, F57G12.1, faxc-1,
flcn-1, fln-2, fmil-1, frm-2, frm-5.1, frm-7, ftt-2, gei-4, gei-8, gogo-1, gpb-1, grdn-1, hbl-1, hlb-1, hlh-30, hpk-1, hst-3.2, igcm-1, igcm-3, inx-5, jac-1, jmjd-3.1, jph-1, K09F5.6, kal-1,
klc-2, ldb-1, let-19, let-526, lgl-1, lin-17, lin-59, lit-1, lrch-1, lron-11, mab-20, madd-2, magi-1, magu-2, mec-8, mig-10, mig-15, mig-38, miz-1, myrf-2, nab-1, ncam-1, ncx-3, nhr-25, nlr-1,
nsy-1, nsy-4, osg-1, pat-9, pha-4, plx-2, pmk-3, pptr-1, pqn-41, pqn-80, pros-1, pry-1, ptp-1, ptp-3, ptrn-1, pxd-1, R03H10.2, R04E5.8, rho-1, rig-1, rig-3, rpm-1, rrc-1, rsf-1, sax-3,
scd-1, sdn-1, sem-4, set-19, shn-1, slo-1, sma-9, smp-1, somi-1, spc-1, sup-12, sup-37, syd-1, syd-2, syd-9, syg-1, syg-2, T09B4.5, T19C4.1, T28D6.4, tag-278, tbx-2, ten-1, tlp-1, tmc-2,
toca-1, toe-4, tsp-17, ttx-1, ttyh-1, unc-115, unc-44, unc-5, unc-53, unc-6, unc-70, unc-73, unc-83, vab-3, W03G11.4, W06H8.6, Y64G10A.7, Y67D8C.9, zag-1, zfh-2, zfp-1, zig-10, ZK287.1, zoo-1, ztf-6

Gene list: epidermal cell differentiation (GO:0009913)
